Organism: Bos taurus
Source: Gene Ontology annotations
Aspect: biological process
Evidence codes: IBA biological aspect of ancestor; IEA electronic annotation

Genes annotated directly (2):
- ADGRB3 (adhesion G protein-coupled receptor B3): involved in, IBA
- SCARF1 (scavenger receptor class F member 1): involved in, IBA; IEA

Genes annotated directly: involved in, IEA (5):
ANKS1A C3 EDNRA EPHA8 RND1

GO term: neuron remodeling
The developmentally regulated remodeling of neuronal projections such as pruning to eliminate the extra dendrites and axons projections set up in early stages of nervous system development.
Identifier: GO:0016322
Synonyms: neuron remodelling; neuronal remodeling
Parent terms: is a neuron maturation
